Organism: Macaca mulatta
Source: Gene Ontology annotations
Aspect: biological process
Evidence codes: IEA electronic annotation

Genes annotated directly: involved in, IEA (7):
- PF4 (platelet factor 4)
- BATF (basic leucine zipper ATF-like transcription factor)
- BATF2 (basic leucine zipper ATF-like transcription factor 2)
- CCDC88B (coiled-coil domain containing 88B)
- ARG1 (arginase 1)
- NKG7 (natural killer cell granule protein 7)
- IRF4 (interferon regulatory factor 4)

GO term: defense response to protozoan
Reactions triggered in response to the presence of a protozoan that act to protect the cell or organism.
Identifier: GO:0042832
Synonyms: defence response to pathogenic protozoa; defence response to protozoa; defence response to protozoon; defense response to pathogenic protozoa; defense response to protozoa; defense response to protozoon
Parent terms: is a response to protozoan; is a defense response to other organism
